regulation of synaptic vesicle fusion to presynaptic active zone membrane
Rattus norvegicus, Gene Ontology annotations

Any process that modulates the frequency, rate or extent of synaptic vesicle fusion to the presynaptic membrane.

Identifier: GO:0031630
Synonyms: regulation of synaptic vesicle fusion to pre-synaptic membrane; regulation of synaptic vesicle fusion to presynaptic membrane
Parent terms: is a regulation of vesicle fusion; is a regulation of synaptic vesicle membrane organization
Regulates: regulates synaptic vesicle fusion to presynaptic active zone membrane
Child terms with annotated genes: positive regulation of synaptic vesicle fusion to presynaptic active zone membrane (16); regulation of calcium-dependent activation of synaptic vesicle fusion (9)
Aspect: biological process
Evidence codes: IBA biological aspect of ancestor; IEA electronic annotation; ISO sequence orthology; ISS sequence or structural similarity

Genes annotated directly (7):
- Cplx1 (complexin 1): involved in, IBA; IEA; ISO
- Cplx2 (complexin 2): involved in, IBA; IEA; ISO
- Cplx3 (complexin 3): involved in, IBA; IEA; ISO
- Cplx4 (complexin 4): involved in, IBA
- Grik5 (glutamate ionotropic receptor kainate type subunit 5): acts upstream of or within, ISO
- Rab3a (RAB3A, member RAS oncogene family): acts upstream of or within, ISO | involved in, ISS (occurs in hippocampal neuron); ISO
- Vamp1 (vesicle-associated membrane protein 1): involved in, ISO

Further genes annotated to more specific terms (23):
Cacna1b Doc2a Doc2b Erc1 Erc2 Prrt2 Rimbp2 Rims1 Rims2 Rph3a Rph3al Stxbp1 Syt1 Syt11 Syt13 Syt2 Syt4 Syt5 Syt7 Syt8 Syt9 Unc13a Vamp2
